Phenotype: Seizure (part 5 of 7)
Species: Homo sapiens
Database: Human Phenotype Ontology gene annotations
Description: A seizure is an intermittent abnormality of nervous system physiology characterized by a transient occurrence of signs and/or symptoms due to abnormal excessive or synchronous neuronal activity in the brain.
Identifier: HP:0001250
Synonyms: Epileptic seizure; Seizures
Parent terms: is a Abnormal nervous system physiology
Child terms with annotated genes: Bilateral tonic-clonic seizure (437); Status epilepticus (230); Generalized-onset seizure (403); Focal-onset seizure (389); Symptomatic seizures (40); Dialeptic seizure (277); Reflex seizure (26); Motor seizure (502); Nocturnal seizures (22); Neonatal seizure (12); Infection-related seizure (172); Non-motor seizure (221)

Genes with this phenotype in their diseases, continued:
- NSD1: Sotos syndrome (ORPHA:821, frequent); Sotos syndrome (OMIM:117550, 13/19); 5q35 microduplication syndrome (ORPHA:228415, occasional)
- NSD2: Wolf-Hirschhorn syndrome (OMIM:194190, frequent); Wolf-Hirschhorn syndrome (ORPHA:280, very frequent)
- NSDHL: CK syndrome (OMIM:300831); CK syndrome (ORPHA:251383, very frequent)
- NSRP1: neurodevelopmental disorder with spasticity, seizures, and brain abnormalities (OMIM:620001, 6/6)
- NSUN2 (NOP2/Sun RNA methyltransferase 2): intellectual developmental disorder, autosomal recessive 5 (OMIM:611091, 2/15)
- NSUN3: combined oxidative phosphorylation deficiency 48 (OMIM:619012, 1/1)
- NSUN6 (NOP2/Sun RNA methyltransferase 6): intellectual developmental disorder, autosomal recessive 82 (OMIM:620779, 1/3)
- NTNG1: Atypical Rett syndrome (ORPHA:3095, very frequent)
- NTNG2: neurodevelopmental disorder with behavioral abnormalities, absent speech, and hypotonia (OMIM:618718, 5/16)
- NTRK2: obesity, hyperphagia, and developmental delay (OMIM:613886, very rare); developmental and epileptic encephalopathy, 58 (OMIM:617830, 4/4); Non-specific early-onset epileptic encephalopathy (ORPHA:442835, frequent)
- NUP107: Galloway-Mowat syndrome (ORPHA:2065, frequent)
- NUP133: Galloway-Mowat syndrome 8 (OMIM:618349, 3/4); Galloway-Mowat syndrome (ORPHA:2065, frequent)
- NUP214: encephalopathy, acute, infection-induced, susceptibility to, 9 (OMIM:618426, 3/3)
- NUS1: intellectual developmental disorder, autosomal dominant 55, with seizures (OMIM:617831, 3/3); Non-specific early-onset epileptic encephalopathy (ORPHA:442835, frequent)
- OAS2: autoimmune interstitial lung, joint, and kidney disease (OMIM:621409, 1/1)
- OAT: Gyrate atrophy of choroid and retina (ORPHA:414, occasional)
- OCA2: Prader-Willi syndrome due to paternal deletion of 15q11q13 type 2 (ORPHA:177904, occasional); Prader-Willi syndrome due to paternal deletion of 15q11q13 type 1 (ORPHA:177901, occasional); Angelman syndrome due to maternal 15q11q13 deletion (ORPHA:98794, very frequent); 1 more
- OCLN: Pseudo-TORCH syndrome type 1 (ORPHA:1229, very frequent); pseudo-TORCH syndrome 1 (OMIM:251290, 5/5)
- OCRL: Oculocerebrorenal syndrome of Lowe (ORPHA:534, frequent); oculocerebrorenal syndrome (OMIM:309000)
- ODC1: Global developmental delay-alopecia-macrocephaly-facial dysmorphism-structural brain anomalies syndrome (ORPHA:544488, occasional)
- OFD1: Orofaciodigital syndrome type 1 (ORPHA:2750, frequent); Orofaciodigital syndrome type 6 (ORPHA:2754, occasional); orofaciodigital syndrome I (OMIM:311200); 1 more
- OPA1: mitochondrial DNA depletion syndrome 14 (OMIM:621481, 1/1); Autosomal dominant optic atrophy, classic form (ORPHA:98673, very rare)
- OPHN1: intellectual developmental disorder, X-linked, syndromic, Billuart type (OMIM:300486)
- OPLAH: 5-oxoprolinase deficiency (ORPHA:33572, occasional)
- OSGEP: Galloway-Mowat syndrome 3 (OMIM:617729); Galloway-Mowat syndrome (ORPHA:2065, frequent)
- OSTM1: autosomal recessive osteopetrosis 5 (OMIM:259720, 1/1)
- OTC (ornithine transcarbamylase): Ornithine transcarbamylase deficiency (ORPHA:664, frequent); ornithine carbamoyltransferase deficiency (OMIM:311250, 17/69)
- OTUD5: multiple congenital anomalies-neurodevelopmental syndrome, X-linked (OMIM:301056, 2/10)
- OTUD6B: intellectual developmental disorder with dysmorphic facies, seizures, and distal limb anomalies (OMIM:617452, 12/12); Early-onset seizures-distal limb anomalies-facial dysmorphism-global developmental delay syndrome (ORPHA:505237, very frequent)
- OTX2: Septo-optic dysplasia spectrum (ORPHA:3157, frequent); Leber congenital amaurosis (ORPHA:65, frequent); Combined pituitary hormone deficiencies, genetic forms (ORPHA:95494, very rare); 2 more
- OXR1 (oxidation resistance 1): isolated cerebellar hypoplasia/agenesis (OMIM:213000, 5/5)
- P4HTM: HIDEA syndrome (ORPHA:436141, frequent)
- PACS1: Schuurs-Hoeijmakers syndrome (ORPHA:329224, frequent); Schuurs-Hoeijmakers syndrome (OMIM:615009)
- PACS2: Non-specific early-onset epileptic encephalopathy (ORPHA:442835, frequent); developmental and epileptic encephalopathy, 66 (OMIM:618067, 14/14)
- PAFAH1B1: Miller-Dieker syndrome (ORPHA:531, very frequent); Lissencephaly due to LIS1 mutation (ORPHA:95232, very frequent); lissencephaly due to LIS1 mutation (OMIM:607432)
- PAH: phenylketonuria (OMIM:261600); Maternal phenylketonuria syndrome (ORPHA:2209, occasional)
- PAK1: intellectual developmental disorder with macrocephaly, seizures, and speech delay (OMIM:618158, 2/2)
- PAK2: Knobloch syndrome (ORPHA:1571, occasional); Knobloch syndrome 2 (OMIM:618458, 1/2)
- PAN2: developmental delay with variable cardiac and renal congenital anomalies and dysmorphic facies (OMIM:621384, 2/3)
- PANK2: pantothenate kinase-associated neurodegeneration (OMIM:234200, 1/1); Classic pantothenate kinase-associated neurodegeneration (ORPHA:216866, very rare)
- PARS2: Non-specific early-onset epileptic encephalopathy (ORPHA:442835, frequent); developmental and epileptic encephalopathy, 75 (OMIM:618437, 3/3)
- PAX2: renal coloboma syndrome (OMIM:120330)
- PC (pyruvate carboxylase): pyruvate carboxylase deficiency disease (OMIM:266150, 8/17)
- PCCA: propionic acidemia (OMIM:606054)
- PCCB (propionyl-CoA carboxylase subunit beta): propionic acidemia (OMIM:606054)
- PCDH12 (protocadherin 12): diencephalic-mesencephalic junction dysplasia syndrome 1 (OMIM:251280, 3/3)
- PCDHGC4: neurodevelopmental disorder with poor growth and skeletal anomalies (OMIM:619880, 10/19)
- PCK1 (phosphoenolpyruvate carboxykinase 1): phosphoenolpyruvate carboxykinase deficiency, cytosolic (OMIM:261680)
- PCLO: pontocerebellar hypoplasia type 3 (OMIM:608027, 4/4)
- PCNT: Microcephalic osteodysplastic primordial dwarfism type II (ORPHA:2637, occasional)
- PCYT1A: Leber congenital amaurosis (ORPHA:65, frequent)
- PDCD1: Systemic lupus erythematosus (ORPHA:536, occasional)
- PDCD10: cerebral cavernous malformation 3 (OMIM:603285, 10/28); Familial cerebral cavernous malformation (ORPHA:221061, very frequent); cerebral cavernous malformation 1 (OMIM:116860)
- PDCD6IP: microcephaly 29, primary, autosomal recessive (OMIM:620047, 2/2)
- PDE10A: infantile-onset generalized dyskinesia with orofacial involvement (OMIM:616921)
- PDE2A (phosphodiesterase 2A): intellectual developmental disorder with paroxysmal dyskinesia or seizures (OMIM:619150, 2/2)
- PDE4D: PDE4D haploinsufficiency syndrome (ORPHA:439822, occasional)
- PDE6D: Orofaciodigital syndrome type 6 (ORPHA:2754, occasional); Isolated Joubert syndrome (ORPHA:475, occasional)
- PDGFB: Bilateral striopallidodentate calcinosis (ORPHA:1980, frequent); basal ganglia calcification, idiopathic, 1 (OMIM:213600, 2/8); Meningioma (ORPHA:2495, frequent)
- PDGFRB: Bilateral striopallidodentate calcinosis (ORPHA:1980, frequent); basal ganglia calcification, idiopathic, 1 (OMIM:213600, 2/8)
- PDHA1: pyruvate dehydrogenase E1-alpha deficiency (OMIM:312170, 11/11); Pyruvate dehydrogenase E1-alpha deficiency (ORPHA:79243, frequent)
- PDHB: Pyruvate dehydrogenase E1-beta deficiency (ORPHA:255138, occasional)
- PDHX (pyruvate dehydrogenase complex component X): pyruvate dehydrogenase E3-binding protein deficiency (OMIM:245349); Pyruvate dehydrogenase E3-binding protein deficiency (ORPHA:255182, frequent)
- PDP1: pyruvate dehydrogenase phosphatase deficiency (OMIM:608782)
- PDPN: 1p36 deletion syndrome (ORPHA:1606, frequent)
- PDZD8: intellectual developmental disorder with autism and dysmorphic facies (OMIM:620021, 2/4)
- PERP: Mutilating palmoplantar keratoderma with periorificial keratotic plaques (ORPHA:659, occasional)
- PET100: mitochondrial complex IV deficiency, nuclear type 12 (OMIM:619055, 9/11)
- PEX1: Infantile Refsum disease (ORPHA:772, occasional); Neonatal adrenoleukodystrophy (ORPHA:44, very frequent); peroxisome biogenesis disorder 1A (Zellweger) (OMIM:214100, 2/4); 2 more
- PEX10: Infantile Refsum disease (ORPHA:772, occasional); Neonatal adrenoleukodystrophy (ORPHA:44, very frequent); peroxisome biogenesis disorder 6A (Zellweger) (OMIM:614870, 1/1); 1 more
- PEX11B (peroxisomal biogenesis factor 11 beta): Infantile Refsum disease (ORPHA:772, occasional); Neonatal adrenoleukodystrophy (ORPHA:44, very frequent); Zellweger syndrome (ORPHA:912, frequent)
- PEX12: Infantile Refsum disease (ORPHA:772, occasional); Neonatal adrenoleukodystrophy (ORPHA:44, very frequent); peroxisome biogenesis disorder 3A (Zellweger) (OMIM:614859, 1/1); 1 more
- PEX13: Infantile Refsum disease (ORPHA:772, occasional); Neonatal adrenoleukodystrophy (ORPHA:44, very frequent); peroxisome biogenesis disorder 11A (Zellweger) (OMIM:614883); 1 more
- PEX14: Infantile Refsum disease (ORPHA:772, occasional); Neonatal adrenoleukodystrophy (ORPHA:44, very frequent); peroxisome biogenesis disorder 13A (Zellweger) (OMIM:614887, 1/1); 1 more
- PEX16: Infantile Refsum disease (ORPHA:772, occasional); Neonatal adrenoleukodystrophy (ORPHA:44, very frequent); peroxisome biogenesis disorder 8A (Zellweger) (OMIM:614876); 1 more
- PEX19: Infantile Refsum disease (ORPHA:772, occasional); Neonatal adrenoleukodystrophy (ORPHA:44, very frequent); peroxisome biogenesis disorder 12A (Zellweger) (OMIM:614886, 1/1); 1 more
- PEX2: Infantile Refsum disease (ORPHA:772, occasional); Neonatal adrenoleukodystrophy (ORPHA:44, very frequent); peroxisome biogenesis disorder 5A (Zellweger) (OMIM:614866, 2/4); 1 more
- PEX26: Infantile Refsum disease (ORPHA:772, occasional); Neonatal adrenoleukodystrophy (ORPHA:44, very frequent); peroxisome biogenesis disorder 7A (Zellweger) (OMIM:614872); 1 more
- PEX3: Infantile Refsum disease (ORPHA:772, occasional); Neonatal adrenoleukodystrophy (ORPHA:44, very frequent); peroxisome biogenesis disorder 10A (Zellweger) (OMIM:614882); 1 more
- PEX5: Infantile Refsum disease (ORPHA:772, occasional); Neonatal adrenoleukodystrophy (ORPHA:44, very frequent); peroxisome biogenesis disorder 2A (Zellweger) (OMIM:214110); 3 more
- PEX6: Infantile Refsum disease (ORPHA:772, occasional); Neonatal adrenoleukodystrophy (ORPHA:44, very frequent); peroxisome biogenesis disorder 4A (Zellweger) (OMIM:614862); 2 more
- PEX7: rhizomelic chondrodysplasia punctata type 1 (OMIM:215100)
- PGAP2: hyperphosphatasia with impaired intellectual development syndrome 3 (OMIM:614207, 2/2); Hyperphosphatasia-intellectual disability syndrome (ORPHA:247262, very frequent)
- PGAP3: Hyperphosphatasia-intellectual disability syndrome (ORPHA:247262, very frequent); hyperphosphatasia with impaired intellectual development syndrome 4 (OMIM:615716, 4/5)
- PGBD5: neurodevelopmental disorder with seizures, hypotonia, and variable spasticity (OMIM:621482, 2/2)
- PGK1: glycogen storage disease due to phosphoglycerate kinase 1 deficiency (OMIM:300653)
- PGM2L1: neurodevelopmental disorder with hypotonia, dysmorphic facies, and skin abnormalities (OMIM:620191, 2/4)
- PGM3: PGM3-CDG (ORPHA:443811, very rare)
- PHACTR1: developmental and epileptic encephalopathy, 70 (OMIM:618298, 1/1)
- PHF21A (PHD finger protein 21A): intellectual developmental disorder with behavioral abnormalities and craniofacial dysmorphism with or without seizures (OMIM:618725, 4/7); Potocki-Shaffer syndrome (ORPHA:52022, frequent)
- PHF6: Borjeson-Forssman-Lehmann syndrome (ORPHA:127, occasional); Borjeson-Forssman-Lehmann syndrome (OMIM:301900)
- PHGDH: PHGDH deficiency (OMIM:601815)
- PHIP: PHIP-related behavioral problems-intellectual disability-obesity-dysmorphic features syndrome (ORPHA:589905, occasional)
- PHOX2B: Haddad syndrome (ORPHA:99803, frequent); Congenital central hypoventilation syndrome (ORPHA:661, occasional); Hirschsprung disease-ganglioneuroblastoma syndrome (ORPHA:2151, very frequent)
- PI4KA (phosphatidylinositol 4-kinase alpha): Bilateral perisylvian polymicrogyria (ORPHA:98889, frequent); Gastrointestinal Defects and Immunodeficiency Syndrome 2 (OMIM:619708, 4/11)
- PIBF1: Isolated Joubert syndrome (ORPHA:475, occasional)
- PIDD1: intellectual developmental disorder, autosomal recessive 75, with neuropsychiatric features and variant lissencephaly (OMIM:619827, 5/12)
- PIEZO2: Marden-Walker syndrome (OMIM:248700)
- PIGA: multiple congenital anomalies-hypotonia-seizures syndrome 2 (OMIM:300868, 5/5); NEURODEVELOPMENTAL DISORDER WITH EPILEPSY AND HEMOCHROMATOSIS (OMIM:301072, 5/5)
- PIGB: acrofrontofacionasal dysostosis 1 (OMIM:201180, occasional); developmental and epileptic encephalopathy, 80 (OMIM:618580, 14/14)
- PIGC: glycosylphosphatidylinositol biosynthesis defect 16 (OMIM:617816, 3/3)
- PIGG (phosphatidylinositol glycan anchor biosynthesis class G (EMM blood group)): intellectual disability, autosomal recessive 53 (OMIM:616917, 3/5); Wolf-Hirschhorn syndrome (ORPHA:280, very frequent); Early-onset epilepsy-intellectual disability-brain anomalies syndrome (ORPHA:488635, very frequent)
- PIGH: glycosylphosphatidylinositol biosynthesis defect 17 (OMIM:618010, 2/2)
- PIGK: neurodevelopmental disorder with hypotonia and cerebellar atrophy, with or without seizures (OMIM:618879, 4/8)
- PIGL: CHIME syndrome (OMIM:280000, 8/8); Hyperphosphatasia-intellectual disability syndrome (ORPHA:247262, very frequent); CHIME syndrome (ORPHA:3474, frequent)
- PIGN: Multiple congenital anomalies-hypotonia-seizures syndrome (ORPHA:280633, very frequent); Fryns syndrome (ORPHA:2059, frequent); multiple congenital anomalies-hypotonia-seizures syndrome 1 (OMIM:614080)
- PIGO: hyperphosphatasia with impaired intellectual development syndrome 2 (OMIM:614749, 1/3); Hyperphosphatasia-intellectual disability syndrome (ORPHA:247262, very frequent)
- PIGP (phosphatidylinositol glycan anchor biosynthesis class P): Early infantile developmental and epileptic encephalopathy (ORPHA:1934, obligate); developmental and epileptic encephalopathy, 55 (OMIM:617599)
- PIGQ: Early infantile developmental and epileptic encephalopathy (ORPHA:1934, obligate)
- PIGS: glycosylphosphatidylinositol biosynthesis defect 18 (OMIM:618143, 6/6)
- PIGT: multiple congenital anomalies-hypotonia-seizures syndrome 3 (OMIM:615398)
- PIGU: glycosylphosphatidylinositol biosynthesis defect 21 (OMIM:618590, 5/5)
- PIGV (phosphatidylinositol glycan anchor biosynthesis class V): hyperphosphatasia with impaired intellectual development syndrome 1 (OMIM:239300, 3/5); Hyperphosphatasia-intellectual disability syndrome (ORPHA:247262, very frequent)
- PIGW: hyperphosphatasia with intellectual disability syndrome 5 (OMIM:616025); Hyperphosphatasia-intellectual disability syndrome (ORPHA:247262, very frequent)
- PIGY: hyperphosphatasia with impaired intellectual development syndrome 6 (OMIM:616809, 2/2); Hyperphosphatasia-intellectual disability syndrome (ORPHA:247262, very frequent)
- PIK3CA (phosphatidylinositol-4,5-bisphosphate 3-kinase catalytic subunit alpha): Hemimegalencephaly (ORPHA:99802, very frequent); CLOVES syndrome (ORPHA:140944, occasional); Meningioma (ORPHA:2495, frequent); 4 more
- PIK3R2: Megalencephaly-polymicrogyria-postaxial polydactyly-hydrocephalus syndrome (ORPHA:83473, frequent); megalencephaly-polymicrogyria-polydactyly-hydrocephalus syndrome 1 (OMIM:603387)
- PLA2G6: PLA2G6-related neurodegeneration, adult-onset (ORPHA:199351, occasional); PLA2G6-related neurodegeneration, infantile-onset (ORPHA:35069, very rare); neurodegeneration with brain iron accumulation 2B (OMIM:610217); 1 more
- PLAA: PLAA-associated neurodevelopmental disorder (ORPHA:521426, occasional); neurodevelopmental disorder with progressive microcephaly, spasticity, and brain anomalies (OMIM:617527, 3/7)
- PLAGL1: Transient neonatal diabetes mellitus (ORPHA:99886, occasional)
- PLCH1 (phospholipase C eta 1): Alobar holoprosencephaly (ORPHA:93925, frequent)
- PLEKHG2: leukodystrophy and acquired microcephaly with or without dystonia; (OMIM:616763, 1/4)
- PLK4: microcephaly and chorioretinopathy 2 (OMIM:616171, 1/7); Autosomal recessive chorioretinopathy-microcephaly syndrome (ORPHA:2518, frequent)
- PLP1: Pelizaeus-Merzbacher spectrum disorder (OMIM:312080, 8/15)
- PLPBP: Pyridoxine-dependent-developmental and epileptic encephalopathy (ORPHA:3006, obligate)
- PLXNA1: Dworschak-Punetha neurodevelopmental syndrome (OMIM:619955, 1/7)
- PMM2: PMM2-congenital disorder of glycosylation (OMIM:212065, 5/20); PMM2-CDG (ORPHA:79318, frequent)
- PMPCB: multiple mitochondrial dysfunctions syndrome 6 (OMIM:617954, 4/5)
- PMS1: Lynch syndrome (ORPHA:144, frequent)
- PMS2: Lynch syndrome (ORPHA:144, frequent)
- PNKP: microcephaly, seizures, and developmental delay (OMIM:613402, 11/11); Early infantile developmental and epileptic encephalopathy (ORPHA:1934, obligate)
- PNPLA6: Trichomegaly-retina pigmentary degeneration-dwarfism syndrome (ORPHA:3363, very rare)
- PNPLA8: mitochondrial myopathy-lactic acidosis-deafness syndrome (OMIM:251950, 1/1)
- PNPO: Pyridoxamine-5-phosphate deficiency-developmental and epileptic encephalopathy (ORPHA:79096, frequent); pyridoxal phosphate-responsive seizures (OMIM:610090)
- PODXL: Atypical juvenile parkinsonism (ORPHA:391411, frequent)
- POGZ: intellectual disability-microcephaly-strabismus-behavioral abnormalities syndrome (OMIM:616364, 19/50); White-Sutton syndrome (ORPHA:468678, occasional)
- POLA1: X-linked intellectual disability, van Esch type (OMIM:301030, 1/9)
- POLD1: Familial colorectal cancer Type X (ORPHA:440437, frequent)
- POLE: intrauterine growth retardation, metaphyseal dysplasia, adrenal hypoplasia congenita, genital anomalies, and immunodeficiency (OMIM:618336, 3/15); Familial colorectal cancer Type X (ORPHA:440437, frequent)
- POLG: Recessive mitochondrial ataxia syndrome (ORPHA:94125, frequent); Sensory ataxic neuropathy-dysarthria-ophthalmoparesis syndrome (ORPHA:70595, occasional); Autosomal dominant progressive external ophthalmoplegia (ORPHA:254892, very rare); 2 more
- POLG2: Autosomal dominant progressive external ophthalmoplegia (ORPHA:254892, very rare); progressive external ophthalmoplegia with mitochondrial DNA deletions, autosomal dominant 4 (OMIM:610131, occasional)
- POLR1A: leukodystrophy, hypomyelinating, 27 (OMIM:620675, 2/4); acrofacial dysostosis Cincinnati type (OMIM:616462, 5/5)
- POLR2A: neurodevelopmental disorder with hypotonia and variable intellectual and behavioral abnormalities (OMIM:618603, 3/15)
- POLR3A: leukodystrophy, hypomyelinating, 7, with or without oligodontia and/or hypogonadotropic hypogonadism (OMIM:607694, 3/19); Wiedemann-Rautenstrauch syndrome (ORPHA:3455, occasional)
- POLR3B: leukodystrophy, hypomyelinating, 7, with or without oligodontia and/or hypogonadotropic hypogonadism (OMIM:607694, 3/19); Charcot-Marie-Tooth disease, demyelinating, IIA 1I (OMIM:619742, 3/6)
- POMGNT1: Congenital muscular dystrophy with cerebellar involvement (ORPHA:370959, occasional); muscular dystrophy-dystroglycanopathy (congenital with brain and eye anomalies), type A3 (OMIM:253280, 1/2); Muscle-eye-brain disease (ORPHA:588, frequent); 1 more
- POMGNT2 (protein O-linked mannose N-acetylglucosaminyltransferase 2 (beta 1,4-)): Walker-Warburg syndrome (ORPHA:899, occasional)
- POMK: muscular dystrophy-dystroglycanopathy (congenital with brain and eye anomalies), type a, 12 (OMIM:615249, occasional); Congenital muscular dystrophy with cerebellar involvement (ORPHA:370959, occasional); Walker-Warburg syndrome (ORPHA:899, occasional)
- POMP: proteasome-associated autoinflammatory syndrome 2 (OMIM:618048, 1/2)
- POMT1: Congenital muscular dystrophy with cerebellar involvement (ORPHA:370959, occasional); Muscle-eye-brain disease (ORPHA:588, frequent); muscular dystrophy-dystroglycanopathy (congenital with brain and eye anomalies), type A1 (OMIM:236670, 2/2); 1 more
- POMT2: Congenital muscular dystrophy with cerebellar involvement (ORPHA:370959, occasional); Muscle-eye-brain disease (ORPHA:588, frequent); muscular dystrophy-dystroglycanopathy (congenital with brain and eye anomalies), type A1 (OMIM:236670, 2/2); 2 more
- POU1F1: Combined pituitary hormone deficiencies, genetic forms (ORPHA:95494, very rare)
- POU3F3: snijders blok-fisher syndrome (OMIM:618604, 2/19)
- POU3F4: Xq21 microdeletion syndrome (ORPHA:1435, occasional)
- PPA2: sudden cardiac failure, infantile (OMIM:617222, occasional)
- PPFIA3: PPFIA3-related neurodevelopmental disorder (OMIM:621122, 4/6)
- PPIB: Autosomal dominant optic atrophy, classic form (ORPHA:98673, very rare)
- PPM1B: 2p21 microdeletion syndrome (ORPHA:163693, frequent)
- PPOX: Variegate porphyria (ORPHA:79473, occasional); variegate porphyria, childhood-onset (OMIM:620483, 1/1)
- PPP1R15B: Primary microcephaly-mild intellectual disability-young-onset diabetes syndrome (ORPHA:391408, frequent); microcephaly, short stature, and impaired glucose metabolism 2 (OMIM:616817)
- PPP2R1A: Houge-Janssens syndrome 2 (OMIM:616362, 6/8); Houge-Janssens syndrome type 2 (ORPHA:457284, very frequent)
- PPP2R5D: Houge-Janssens syndrome 1 (OMIM:616355, 1/4); Houge-Janssens syndrome type 1 (ORPHA:457279, very rare)
- PPP3CA: Non-specific early-onset epileptic encephalopathy (ORPHA:442835, frequent); developmental and epileptic encephalopathy 91 (OMIM:617711, 6/6)
- PPT1: neuronal ceroid lipofuscinosis 1 (OMIM:256730, 9/16)
- PQBP1: Renpenning syndrome (OMIM:309500, 5/44); X-linked intellectual disability, Golabi-Ito-Hall type (ORPHA:93947, occasional)
- PRDM13: pontocerebellar hypoplasia, IIA 17 (OMIM:619909, 3/6); cerebellar dysfunction, impaired intellectual development, and hypogonadotropic hypogonadism (OMIM:619761, 1/3)
- PRDM16: 1p36 deletion syndrome (ORPHA:1606, frequent)
- PRDM8: PRDM8-related progressive myoclonus epilepsy (ORPHA:324290, occasional); early-onset Lafora body disease (OMIM:616640)
- PRDX1: methylmalonic aciduria and homocystinuria type cblC (OMIM:277400)
- PREPL: 2p21 microdeletion syndrome (ORPHA:163693, frequent)
- PRF1: familial hemophagocytic lymphohistiocytosis 2 (OMIM:603553); Familial hemophagocytic lymphohistiocytosis (ORPHA:540, occasional)
- PRKAG2: lethal congenital glycogen storage disease of heart (OMIM:261740, 1/5)
- PRKAR1B: Marbach-Schaaf neurodevelopmental syndrome (OMIM:619680, 1/6)
- PRKCZ (protein kinase C zeta): 1p36 deletion syndrome (ORPHA:1606, frequent)
- PRKDC: severe combined immunodeficiency due to DNA-PKcs deficiency (OMIM:615966, occasional)
- PRMT7: Short stature-brachydactyly-obesity-global developmental delay syndrome (ORPHA:464288, frequent)
- PRNP: Huntington disease-like 1 (ORPHA:157941, occasional); Inherited Creutzfeldt-Jakob disease (ORPHA:282166, frequent)
- PROC: thrombophilia due to protein C deficiency, autosomal recessive (OMIM:612304)
- PRODH: hyperprolinemia type 1 (OMIM:239500, 13/19); Hyperprolinemia type 1 (ORPHA:419, occasional)
- PROK2: hypogonadotropic hypogonadism 4 with or without anosmia (OMIM:610628, 1/4); Kallmann syndrome (ORPHA:478, occasional)
- PROKR2: Septo-optic dysplasia spectrum (ORPHA:3157, frequent); Pituitary stalk interruption syndrome (ORPHA:95496, occasional); hypogonadotropic hypogonadism 3 with or without anosmia (OMIM:244200, 1/10); 1 more
- PROP1: Combined pituitary hormone deficiencies, genetic forms (ORPHA:95494, very rare); pituitary hormone deficiency, combined, 2 (OMIM:262600)
- PRORP: combined oxidative phosphorylation deficiency 54 (OMIM:619737, 1/8)
- PROS1: thrombophilia due to protein S deficiency, autosomal recessive (OMIM:614514, 1/1)
- PRPH2: Leber congenital amaurosis (ORPHA:65, frequent)
- PRPS1: Arts syndrome (OMIM:301835)
- PRRT2: Self-limited infantile epilepsy (ORPHA:306, frequent); Paroxysmal exertion-induced dyskinesia (ORPHA:98811, frequent); Paroxysmal kinesigenic dyskinesia (ORPHA:98809, occasional)
- PRTN3: Granulomatosis with polyangiitis (ORPHA:900, occasional)
- PRUNE1: neurodevelopmental disorder with microcephaly, hypotonia, and variable brain anomalies (OMIM:617481, 6/13); PRUNE1-related neurological syndrome (ORPHA:544469, frequent)
- PSAP: Infantile Krabbe disease (ORPHA:206436, occasional); Metachromatic leukodystrophy, adult form (ORPHA:309271, very rare); Metachromatic leukodystrophy, juvenile form (ORPHA:309263, occasional); 4 more
- PSAT1: PSAT deficiency (OMIM:610992, 1/2); Phosphoserine aminotransferase deficiency, infantile/juvenile form (ORPHA:284417, frequent)
- PSEN1: Early-onset autosomal dominant Alzheimer disease (ORPHA:1020, very frequent); Alzheimer disease 3 (OMIM:607822)
- PSEN2: Early-onset autosomal dominant Alzheimer disease (ORPHA:1020, very frequent)
- PSMB8: proteasome-associated autoinflammatory syndrome 1 (OMIM:256040, 2/12)
- PSMB9: proteasome-associated autoinflammatory syndrome 6 (OMIM:620796, 1/1)
- PSMD12: 17q24.2 microdeletion syndrome (ORPHA:529962, frequent); Stankiewicz-Isidor syndrome (OMIM:617516, 3/10)
- PSPH: PSPH deficiency (OMIM:614023, 7/7)
- PTCH1: holoprosencephaly 7 (OMIM:610828); Semilobar holoprosencephaly (ORPHA:220386, frequent); Microform holoprosencephaly (ORPHA:280200, occasional); 4 more
- PTEN: Lhermitte-Duclos disease (ORPHA:65285, very frequent); Macrocephaly-intellectual disability-autism syndrome (ORPHA:210548, very rare); Cowden syndrome (ORPHA:201, occasional); 2 more
- PTF1A: permanent neonatal diabetes mellitus-pancreatic and cerebellar agenesis syndrome (OMIM:609069)
- PTPN22: Systemic lupus erythematosus (ORPHA:536, occasional); Granulomatosis with polyangiitis (ORPHA:900, occasional)
- PTRH2: neurologic, endocrine, and pancreatic disease, multisystem, infantile-onset 1 (OMIM:616263, very rare)
- PTRHD1: neurodevelopmental disorder with early-onset parkinsonism and behavioral abnormalities (OMIM:620747, 1/7)
- PTS: 6-pyruvoyl-tetrahydropterin synthase deficiency (ORPHA:13, occasional); BH4-deficient hyperphenylalaninemia A (OMIM:261640)
- PUF60: 8q24.3 microdeletion syndrome (OMIM:615583, 1/1); 8q24.3 microdeletion syndrome (ORPHA:508488, occasional)
- PURA: PURA-related severe neonatal hypotonia-seizures-encephalopathy syndrome due to a point mutation (ORPHA:438216, very frequent); PURA-related severe neonatal hypotonia-seizures-encephalopathy syndrome due to a point mutation (OMIM:616158, 9/11); Severe neonatal hypotonia-seizures-encephalopathy syndrome due to 5q31.3 microdeletion (ORPHA:314655, occasional)
- PUS3: severe growth deficiency-strabismus-extensive dermal melanocytosis-intellectual disability syndrome (OMIM:617051, 1/3); Severe growth deficiency-strabismus-extensive dermal melanocytosis-intellectual disability syndrome (ORPHA:488627, very frequent)
- PWAR1: Prader-Willi syndrome (OMIM:176270, 31/154)
- PWRN1: Prader-Willi syndrome (OMIM:176270, 31/154)
- PXK: Systemic lupus erythematosus (ORPHA:536, occasional)
- PYCR2: PYCR2-related microcephaly-progressive leukoencephalopathy (ORPHA:481152, frequent); leukodystrophy, hypomyelinating, 10 (OMIM:616420, occasional)
- QDPR: dihydropteridine reductase deficiency (OMIM:261630)
- RAB18 (RAB18, member RAS oncogene family): Micro syndrome (ORPHA:2510, occasional)
- RAB27A: Griscelli syndrome type 2 (OMIM:607624); Griscelli syndrome type 2 (ORPHA:79477, occasional)
- RAB39B: Early-onset parkinsonism-intellectual disability syndrome (ORPHA:2379, frequent); early-onset parkinsonism-intellectual disability syndrome (OMIM:311510); intellectual developmental disorder, X-linked 72 (OMIM:300271, 3/9)
- RAB3GAP1 (RAB3 GTPase activating protein catalytic subunit 1): Micro syndrome (ORPHA:2510, occasional)
- RAB3GAP2: Micro syndrome (ORPHA:2510, occasional)
- RAC1: intellectual developmental disorder, autosomal dominant 48 (OMIM:617751, 3/7); Microcephaly-corpus callosum and cerebellar vermis hypoplasia-facial dysmorphism-intellectual disability syndrome (ORPHA:500159, frequent)
- RAC3 (Rac family small GTPase 3): neurodevelopmental disorder with structural brain anomalies and dysmorphic facies (OMIM:618577, 3/6)
- RAD21: Cornelia de Lange syndrome 4 (OMIM:614701, 1/3); Cornelia de Lange syndrome (ORPHA:199, occasional)
- RAF1: Large/giant congenital melanocytic nevus (ORPHA:626, occasional)
- RAG1: Omenn syndrome (OMIM:603554, 1/1)
- RAG2: Omenn syndrome (OMIM:603554, 1/1)
- RAI1: Potocki-Lupski syndrome (OMIM:610883); Smith-Magenis syndrome (ORPHA:819, occasional); Smith-Magenis syndrome (OMIM:182290, 27/104)
- RALA: Hiatt-Neu-Cooper neurodevelopmental syndrome (OMIM:619311, 6/11)
- RANBP2: familial acute necrotizing encephalopathy (OMIM:608033); Familial acute necrotizing encephalopathy (ORPHA:88619, frequent)
- RAPGEF2: epilepsy, familial adult myoclonic, 7 (OMIM:618075, occasional)
- RARS2 (arginyl-tRNA synthetase 2, mitochondrial): pontocerebellar hypoplasia type 6 (OMIM:611523)
- RBCK1: polyglucosan body myopathy 1 with or without immunodeficiency (OMIM:615895, 1/3)
- RBM10: TARP syndrome (OMIM:311900, 1/2); TARP syndrome (ORPHA:2886, occasional)
- RBM8A: thrombocytopenia-absent radius syndrome (OMIM:274000)
- RBMX: intellectual developmental disorder, X-linked, syndromic, Gustavson type (OMIM:309555); X-linked intellectual disability, Shashi type (ORPHA:85286, occasional); Severe X-linked intellectual disability, Gustavson type (ORPHA:3078, very frequent)
- RBPJ (recombination signal binding protein for immunoglobulin kappa J region): Adams-Oliver syndrome (ORPHA:974, occasional)
- RCC1: infection-induced acute-onset axonal neuropathy (OMIM:621333, 1/21)
- RD3: Leber congenital amaurosis (ORPHA:65, frequent)
- RDH12: Leber congenital amaurosis (ORPHA:65, frequent)
- RECQL4: Baller-Gerold syndrome (OMIM:218600)
- RELN: Lissencephaly syndrome, Norman-Roberts type (ORPHA:89844, frequent)
- RERE: RERE-related neurodevelopmental syndrome (ORPHA:494344, occasional); neurodevelopmental disorder with or without anomalies of the brain, eye, or heart (OMIM:616975, 2/10); 1p36 deletion syndrome (ORPHA:1606, frequent)
